Phenotype: Generalized lipodystrophy
Organism: Homo sapiens
Source: Human Phenotype Ontology gene annotations
Generalized degenerative changes of the fat tissue.
Identifier: HP:0009064
Synonyms: Generalised lipodystrophy; Lipodystrophy, generalised; Lipodystrophy, generalized
Parent terms: is a Lipodystrophy

Genes with this phenotype in their diseases (10):
- BUD13 (BUD13 spliceosome associated protein): achalasia-progeroid syndrome (OMIM:621123, 5/5)
- CAV1 (caveolin 1): congenital generalized lipodystrophy type 3 (OMIM:612526)
- SUPT7L (SPT7 like, STAGA complex subunit gamma): FISCHER-ZIRNSAK PROGEROID SYNDROME (OMIM:621130, 1/1)
- PSMG2 (proteasome assembly chaperone 2): proteasome-associated autoinflammatory syndrome 4 (OMIM:619183, 1/1)
- ZMPSTE24 (zinc metallopeptidase STE24): mandibuloacral dysplasia with type B lipodystrophy (OMIM:608612); Mandibuloacral dysplasia with type B lipodystrophy (ORPHA:90154, frequent)
- LMNA (lamin A/C): familial partial lipodystrophy, Dunnigan type (OMIM:151660, 6/9); Atypical Werner syndrome (ORPHA:79474, very frequent)
- BSCL2 (BSCL2 lipid droplet biogenesis associated, seipin): Progressive encephalopathy-severe neurodegeneration-lipodystrophy syndrome (ORPHA:363400, very frequent)
- KCNJ6 (potassium inwardly rectifying channel subfamily J member 6): Keppen-Lubinsky syndrome (OMIM:614098, 1/3)
- MTX2 (metaxin 2): mandibuloacral dysplasia progeroid syndrome (OMIM:619127, 4/7)
- FBN1 (fibrillin 1): progeroid and marfanoid aspect-lipodystrophy syndrome (OMIM:616914, 1/1)
